ZNF669 (zinc finger protein 669)
Homo sapiens, ChEA3 tissue library, fibroblast

Content: genes co-expressed with the factor in samples of this tissue

Co-expressed genes (300):
SYTL1 OPHN1 CACNG8 TMEM192 NIBAN3 ZNF556 SRSF10 ATCAY EIF4E HNRNPH1 CENPC C17orf75 NUP42 ZNF726 ZNF562 AQP6 MRPL42 RPS6KA5 DNAAF1 BNIP3P28 SRSF3 RP11-307A17.2 EPB41L4A RP11-809N15.3 TOR1AIP2
IKZF3 GYG2P1 RASGRP3 ALG11 STAG3L5P HAMP PTBP2 KIF6 CEP135 FAM221A BCAS4 PDE6A ZNF544 GEMIN6 SENP8 MYLK3 SLFN12L TRA2A RP11-260N14.1 A1BG MAP4K1 SLC30A2 TMEM33 CCDC122 TSLIG3C
LRRC57 RP5-859M6.1 ZNF273 FAM227A SPN SH2D3A CCDC200 RP11-270M14.1 GTF2H2 PCDHA9 ZNF788P SRFBP1 LSM8 TNFSF14 SLC25A33 CYP46A1 GGT6 MPV17L MEFV DLD KCNA7 EYS NLRP12 RP11-177B4.1 WNT9B
ZNF280D ZNF969P RP11-153M7.3 DRC8 C15orf40 ACOT11 C4BPB ZNF587 KCNB1 METTL2B C2orf81 CHORDC1 RP13-198D9.4 AC011380.8 RASSF6 INTU SPATA6L TMEM145 LILRA2 HAT1 CCDC150 CCDC30 ZNF169 ARSG ARHGAP15
C9orf85 ZNF713 NYAP2 CABP4 IDO2 SLC51A LRIG2 TCF23 MDM4 ZNF506 SPIB CEACAM22P KLB AP002962.1 WDR73 TMEM170A RP5-1000K24.2 N4BP2L2 SACK1F CFAP69 NCMAP COX18 ADGRD2 BP-21201H5.1 TRIM52
ZNF674 HINFP ZNG1A XRCC2 SIRT5 SERPINA10 MAST1 PGM5P2 CEP112 CEP57L1 NMNAT1 SLC71A3P ZNF665 SLC35E3 SRL ZNF345 ATP10B ZNF383 ZNF813 PSMA3 ZNF738 SKA2 SMIM8 ZNF8 CTC-281F24.3
DMAC2L ZNF442 PRDX2P1 POGLUT1 LINC03042 ETNK1 DHODH TECRL TRAPPC2 ZNF519 NPIPB4 STMND1 DNTTIP2 NAA25 SLC52A1 LAT AC010287.1 TYW5 MED28 SLC14A2 TSLIG1 RP11-583F2.1 RAD1 ETF1P2 ZNF814
FAM161A AC156455.2 SUB1 PCDHA4 IGHVII-30-43 STRN3 MTPAP TPH2 LSM6 TMC2 UQCRHL LSM5 TERB1 RRN3P1 MRLN MIPOL1 RP11-536C10.3 EPPIN IQCC DCAF13 PRRG4 CTD-2026D20.3 NOPCHAP1 ZNF486 ZBTB3
DNAJC24 NAA15 ZNF43 ZNF681 C5AR1 ANKRD44 THOC2 CA5A CCDC144BP ZNF283 ADGRG2 ANKRD36B KCNE1 TRAPPC3L RP11-362F19.2 CTD-2521M24.4 ICAM4 BCL2L15 ZNF677 NUDCD2 PLPP2 CHRNA5 PPIL3 OR7E94P NKAP
MDS2 MEIS1 PLEKHD1 AP005901.1 ZNF793 ZNF260 CYB5R4 NAIP ORC4 GMFG PCDHA10 CNOT9 RP11-624J6.2 KLRD1 PSMA2 UBA6 RP11-347J14.4 MAGOHB OTUD6A AC004813.1 CAPZA1 MRPS31P5 TVP23C ANKRD36 KIR3DX1
EEF1A1P3 CD300LG PSMD12 TMEM266 ORC6 MBD5 ZNG1F ZKSCAN3 NRDE2 CFL2 ARHGEF39 MTO1 PCDH11Y SLC47A1 HLA-L THAP6 FCAR AL049794.1 SEC14L4 ZNF789 RP11-339B9.1 ZNG1C PHF20 ASRGL1 ATP1A4
TIGD1 HERC4 TMEM105 DDX50P1 ZNF766 CSTL1 LILRB1 ZNF439 FYB2 TMSB15B COL28A1 RP11-445O16.2 ZNF286A DOCK8-AS1 SLC15A2 CDC20B HES2 ZBTB35 TAF1B TPTE2P3 YWHAQP5 LGALS4 CEP83 MARCKS GFRAL
